Relations of Homo sapiens DAB2IP in curated interaction databases, through Pathway Commons

DAB2IP interacts with AKT1 (BioGRID) [PMID 19903888, 24912918]; ANKS1A (IntAct/BioGRID) [PMID 28514442, 32296183, 33961781]; ANKS1B (BioGRID) [PMID 33961781]; ASXL2 (BioGRID) [PMID 33961781]; AXIN1 (IntAct/DIP) [PMID 20080667]; BUB1B (BioGRID) [PMID 34775484]; C11orf52 (BioGRID) [PMID 34079125]; CBY1 (IntAct/BioGRID) [PMID 27173435]; CD83 (IntAct/BioGRID) [PMID 28514442, 33961781]; CDC20 (BioGRID) [PMID 34775484]; CDC27 (BioGRID) [PMID 34775484]; CDH1 (BioGRID) [PMID 25468996]; CGN (IntAct/BioGRID) [PMID 28514442, 33961781]; CLEC4A (BioGRID) [PMID 33961781]; CLIP1 (IntAct/BioGRID) [PMID 28514442, 33961781]; CSNK1A1 (BioGRID) [PMID 35271311]; CTDSPL (IntAct/BioGRID) [PMID 27880917]; CUL1 (BioGRID) [PMID 24912918]; CUL4A (BioGRID) [PMID 24912918]; DAB1 (HPRD) [PMID 11812785]; DAB2 (BioGRID) [PMID 11812785]; DDX3Y (BioGRID) [PMID 33961781]; EFNB1 (BioGRID) [PMID 33961781]; EXOSC9 (IntAct/BioGRID) [PMID 26496610]; FBXW7 (BioGRID) [PMID 24912918].
DAB2IP interacts with GSK3B (IntAct/DIP) [PMID 20080667]; HRAS (BioGRID) [PMID 24912918]; IWS1 (IntAct/BioGRID) [PMID 26496610]; KAT6A (BioGRID) [PMID 33961781]; KRAS (BioGRID) [PMID 34079125]; LYN (BioGRID) [PMID 34079125]; MAD2L1 (BioGRID) [PMID 34775484]; MAP3K5 (IntAct/BioGRID/HPRD) [PMID 12813029, 15310755, 17389591, 19903888, 24985705]; MCC (IntAct/BioGRID) [PMID 28514442, 33961781]; NRAS (BioGRID) [PMID 30639242]; NTRK1 (BioGRID) [PMID 25921289]; OCLN (BioGRID) [PMID 34079125]; PACC1 (IntAct/BioGRID) [PMID 28514442, 33961781]; PIK3R1 (BioGRID) [PMID 19903888]; PLK1 (BioGRID) [PMID 34775484]; RAB35 (BioGRID) [PMID 34079125]; RAB4B (IntAct/BioGRID) [PMID 26496610]; RAC1 (BioGRID) [PMID 31871319]; RAC2 (BioGRID) [PMID 31871319]; RAC3 (BioGRID) [PMID 31871319]; RASAL2 (BioGRID) [PMID 33961781]; RBX1 (BioGRID) [PMID 24912918]; RFPL3 (IntAct/BioGRID) [PMID 26186194, 28514442, 33961781]; RHOB (BioGRID) [PMID 34079125]; RHOG (BioGRID) [PMID 31871319].
DAB2IP interacts with RHOH (BioGRID) [PMID 31871319]; RHOJ (BioGRID) [PMID 31871319]; RIPK1 (BioGRID) [PMID 15310755, 17389591]; RNASEH2B (IntAct/BioGRID) [PMID 26496610]; SKP1 (BioGRID) [PMID 24912918]; SLC31A1 (BioGRID) [PMID 33961781]; SMARCA2 (IntAct/BioGRID) [PMID 21653829]; SNX17 (IntAct/BioGRID) [PMID 28514442]; TMEM9 (BioGRID) [PMID 33961781]; TNFRSF1A (BioGRID) [PMID 15310755]; TOP3B (BioGRID) [PMID 35748872]; TP53 (BioGRID) [PMID 20308539]; TP63 (BioGRID) [PMID 20308539]; TP73 (BioGRID) [PMID 20308539]; TRADD (BioGRID) [PMID 15310755]; TRAF2 (BioGRID) [PMID 15310755, 17389591, 24912918]; TRIM25 (BioGRID) [PMID 29117863]; UGGT1 (IntAct/BioGRID) [PMID 26496610]; VIRMA (BioGRID) [PMID 29507755]; XPO1 (BioGRID) [PMID 26673895]; YWHAB (IntAct/BioGRID) [PMID 28514442, 33961781, 35271311]; YWHAE (IntAct/BioGRID) [PMID 31980649, 35271311]; YWHAG (IntAct/BioGRID) [PMID 28514442, 33961781, 35271311]; YWHAH (IntAct/BioGRID) [PMID 28514442, 33961781, 35271311]; YWHAQ (BioGRID) [PMID 17389591].
DAB2IP interacts with YWHAZ (BioGRID) [PMID 35271311].